Organism: Homo sapiens
Source: Enrichr library Elsevier Pathway Collection
Set type: genes taking part in a curated pathway
Resource: http://www.transgene.ru/disease-pathways/

Genes (64):
E2F1, MAPK9, MMP9, SP1, PIK3CA, MUC4, MMP2, MAPK8, RAB25, PELP1, MMP7, SMAD3, MAP3K5, JUN, MAPK3, FOXA1, STAT3, FOS, CAV1, CREBBP, CDK2, PTK2, NCOA3, ESR1, CDKN1A,
SHC1, AKT1, ESR2, GSK3B, MAPK1, BCL2, RAF1, TP53, BAX, JAK2, STAT5A, NCOA1, STAT1, PTEN, SMAD4, PTPN1, SRC, HDAC1, MYC, SMAD7, PDPK1, EP300, FOXO3, MTOR, GPER1,
CDK4, CCNE1, CTNNB1, PRKCA, PIK3R1, MDM2, CYP17A1, CYP19A1, BRAF, HIF1A, MAP2K1, GATA3, CCND1, MMP3

Gene set: Proteins Involved in Breast Cancer Related to ESR1 Signaling Pathway
